Organism: Saccharomyces cerevisiae S288C
Source: Gene Ontology annotations
Aspect: molecular function
Further genes annotated only to more specific terms: 1523
Evidence codes: EXP inferred from experiment

Genes annotated directly (1):
- CIN2 (GTPase-activating protein CIN2): enables, EXP PMID:26208336

GO term: small molecule binding
Binding to a small molecule, any low molecular weight, monomeric, non-encoded molecule.
Identifier: GO:0036094
Parent terms: is a binding
Child terms with annotated genes: acyl binding (1); oxygen binding (2); vitamin binding (50); ion binding (1451); organic acid binding (7); alcohol binding (6); monosaccharide binding (17); quinone binding (6); quaternary ammonium group binding (11); metal cluster binding (40); heterocyclic compound binding (737)
